# BCORL1

Organism: Homo sapiens
Source: miEAA, NPInter mature

microRNAs (26):
hsa-miR-520a-5p hsa-miR-449a hsa-miR-196b-3p hsa-miR-526b-3p hsa-miR-34c-5p hsa-miR-520d-5p hsa-miR-302b-3p hsa-miR-20b-3p hsa-miR-519d-3p hsa-miR-373-3p hsa-miR-302d-3p hsa-miR-760 hsa-miR-302a-3p hsa-miR-520c-3p hsa-miR-125b-5p hsa-miR-520b-3p hsa-miR-34a-3p hsa-miR-449b-3p hsa-miR-302e hsa-miR-93-3p hsa-miR-372-3p hsa-miR-106b-3p hsa-miR-425-5p hsa-miR-520e-3p hsa-miR-520f-3p
hsa-miR-106a-3p
